PSMA8 (Homo sapiens): relations recorded in MSigDB transcription factor motif sets

PSMA8 has its expression controlled by CDC5L; FOXJ2; FOXO3; FOXO4; GATA1; MEF2A; NF1; PITX2; SRY; ZHX2.